GO term: RNA polymerase II core complex assembly
Species: Macaca mulatta
Database: Gene Ontology annotations
Description: The aggregation, arrangement and bonding together of a set of components to form the eukaryotic RNA polymerase II core complex.
Identifier: GO:1990114
Synonyms: DNA-directed RNA polymerase II, core complex assembly
Parent terms: is a protein-containing complex assembly
Aspect: biological process
Evidence codes: IBA biological aspect of ancestor; IEA electronic annotation

Genes annotated directly (2):
- GTF2B (general transcription factor IIB): involved in, IBA; IEA
- PFDN5 (prefoldin subunit 5): involved in, IBA
